2-ethylhydracylic aciduria
Homo sapiens, Human Phenotype Ontology gene annotations

An increased concentration of 2-ethylhydracylic acid in the urine.

Identifier: HP:0033220
Synonyms: Elevated urinary 2-ethylhydracylic acid; Elevated urinary 2-methylbutyrylglycine
Parent terms: is a Elevated urinary carboxylic acid

Genes with this phenotype in their diseases (1):
- ACADSB (acyl-CoA dehydrogenase short/branched chain): 2-methylbutyryl-CoA dehydrogenase deficiency (OMIM:610006, 1/1); 2-methylbutyryl-CoA dehydrogenase deficiency (ORPHA:79157, frequent)
